Organism: Mus musculus
Source: miEAA, KEGG mature

microRNAs (36):
mmu-miR-17-5p, mmu-miR-449a-3p, mmu-miR-362-3p, mmu-miR-15a-5p, mmu-miR-466d-5p, mmu-miR-24-3p, mmu-miR-7b-5p, mmu-miR-669f-5p, mmu-miR-181a-5p, mmu-miR-3471, mmu-miR-3470b, mmu-miR-30e-5p, mmu-miR-301b-3p, mmu-miR-466l-5p, mmu-miR-124-3p, mmu-miR-712-5p, mmu-miR-376c-3p, mmu-miR-149-5p, mmu-miR-466i-3p, mmu-miR-324-3p, mmu-miR-19b-3p, mmu-miR-425-5p, mmu-miR-26a-5p, mmu-miR-669f-3p, mmu-miR-466n-5p,
mmu-miR-9-5p, mmu-miR-466f-3p, mmu-miR-669l-5p, mmu-miR-466i-5p, mmu-miR-34b-3p, mmu-miR-466k, mmu-miR-3087-3p, mmu-miR-329-3p, mmu-miR-669p-5p, mmu-miR-467f, mmu-miR-669a-5p

microRNA set: Propanoate metabolism
